Organism: Homo sapiens
Source: Alliance of Genome Resources disease annotations
Evidence codes: IAGP association of genotype and phenotype; IEA electronic annotation

Associated genes (1):
- AFG3L2 (AFG3 like matrix AAA peptidase subunit 2): implicated via orthology, IEA based on AFG3 (Sce), YTA12 (Sce) | implicated, IAGP

Disease: optic atrophy 12
An optic atrophy that is characterized by slowly progressive visual impairment with onset usually in the first decade and that has material basis in heterozygous mutation in the AFG3L2 gene on chromosome 18p11.
Identifier: DOID:0080840
Synonyms: OPA12
Parent terms: is a autosomal dominant disease; is a Hereditary Optic Atrophies
